# decreased rate of mitotic spindle elongation during prophase

Organism: Schizosaccharomyces pombe
Source: PomBase single-locus phenotype annotations

A cellular process phenotype observed in the vegetative growth phase of the life cycle in which the rate, or speed, of mitotic spindle elongation is decreased during prophase.

Genes whose perturbation gives this phenotype (1):
- ase1 (antiparallel microtubule cross-linking factor Ase1): ase1delta (deletion, microscopy) PMID:24239120

Identifier: FYPO:0007960
Parent terms: is a decreased rate of mitotic spindle elongation
